HMGB3 (Homo sapiens): relations recorded in curated interaction databases

HMGB3 interacts with ACAT2 (BioGRID) [PMID 22863883]; ACTN4 (BioGRID) [PMID 35831314]; ALDH7A1 (BioGRID) [PMID 22863883]; ARGLU1 (IntAct) [PMID 30698747]; ATF2 (BIND) [PMID 15546613]; BAP1 (BioGRID) [PMID 35446349]; BRD3 (BioGRID) [PMID 30554943]; BRD4 (BioGRID) [PMID 32416067, 35987950]; CAND1 (IntAct/BioGRID) [PMID 21145461]; CBX3 (BioGRID) [PMID 34079125]; CDK9 (BioGRID) [PMID 26209609]; CST1 (BioGRID) [PMID 36369321]; CTCF (BIND) [PMID 15669143]; CYP2B6 (IntAct/BioGRID) [PMID 30021884]; DDX19A (BioGRID) [PMID 22863883]; DENR (BioGRID) [PMID 22863883]; E2F1 (BIND) [PMID 11799066, 11799067]; E2F2 (BIND) [PMID 11799066]; E2F3 (BIND) [PMID 11799066]; E2F4 (BIND) [PMID 11799066, 11799067, 15525513, 15782160]; ETV6 (BioGRID) [PMID 32296183]; EWSR1 (BioGRID) [PMID 24999758]; EXOSC4 (BioGRID) [PMID 26344197]; FEV (IntAct/BioGRID) [PMID 35140242]; FOXP1 (BioGRID) [PMID 32296183].
HMGB3 interacts with G3BP1 (BioGRID) [PMID 26777405]; GSS (BioGRID) [PMID 22863883]; H2BC10 (BioGRID) [PMID 34079125]; H2BC4 (BioGRID) [PMID 34079125]; H2BC6 (BioGRID) [PMID 34079125]; H2BC7 (BioGRID) [PMID 34079125]; H2BC8 (BioGRID) [PMID 34079125]; H3-3A (BIND/BioGRID) [PMID 15669143, 36089195]; H3-3B (BIND/BioGRID) [PMID 15669143, 36089195]; H3C1 (IntAct/BioGRID) [PMID 25281560, 29568061, 36089195]; H3C10 (IntAct/BioGRID) [PMID 25281560, 29568061, 36089195]; H3C11 (IntAct/BioGRID) [PMID 25281560, 29568061, 36089195]; H3C12 (IntAct/BioGRID) [PMID 25281560, 29568061, 36089195]; H3C2 (IntAct/BioGRID) [PMID 25281560, 29568061, 36089195]; H3C3 (IntAct/BioGRID) [PMID 25281560, 29568061, 36089195]; H3C4 (IntAct/BioGRID) [PMID 25281560, 29568061, 36089195]; H3C6 (IntAct/BioGRID) [PMID 25281560, 29568061, 36089195]; H3C7 (IntAct/BioGRID) [PMID 25281560, 29568061, 36089195]; H3C8 (IntAct/BioGRID) [PMID 25281560, 29568061, 36089195]; HEXIM1 (BioGRID) [PMID 29845934]; HMGA1 (IntAct/BioGRID) [PMID 18850631]; HMGB1 (IntAct/BioGRID) [PMID 30021884]; HSPA8 (BioGRID) [PMID 32687490]; HTRA4 (IntAct/BioGRID) [PMID 31470122]; IPO9 (BioGRID) [PMID 22863883].
HMGB3 interacts with JUN (BIND) [PMID 15546613]; LARP7 (BioGRID) [PMID 29845934]; LHX2 (IntAct/BioGRID) [PMID 35140242]; LMNA (IntAct/BioGRID) [PMID 29568061]; LMNB1 (BioGRID) [PMID 34079125]; MAPT (IntAct) [PMID 26269332, 35063084]; MCTS1 (BioGRID) [PMID 22863883]; MEOX1 (IntAct/BioGRID) [PMID 32296183]; MEOX2 (BioGRID) [PMID 32296183]; MOV10 (BioGRID) [PMID 22658674]; MYCN (BioGRID) [PMID 35013218]; NUCB1 (BioGRID) [PMID 35831314]; NUCKS1 (BioGRID) [PMID 26344197]; NXF1 (BioGRID) [PMID 22658674]; OTULIN (BioGRID) [PMID 36398858]; PAFAH1B1 (BioGRID) [PMID 22863883]; PAPSS1 (BioGRID) [PMID 22863883]; PARP1 (BioGRID) [PMID 34079125]; PAX5 (IntAct/BioGRID) [PMID 32296183]; PAX6 (IntAct/BioGRID) [PMID 32296183]; PDIA4 (BioGRID) [PMID 22863883]; POLR2A (BIND) [PMID 15899964]; RABGAP1 (BioGRID) [PMID 35831314]; RAC1 (IntAct/BioGRID) [PMID 31980649]; RBL1 (BIND) [PMID 11799066].
HMGB3 interacts with RBL2 (BIND) [PMID 11799066, 15525513]; RBM39 (BioGRID) [PMID 28302793]; RPRD1B (BioGRID) [PMID 34133714]; SCRN1 (BioGRID) [PMID 22863883]; SDCBP (IntAct/BioGRID) [PMID 25416956, 31515488, 32296183]; SDHA (IntAct/BioGRID) [PMID 29128334]; SKP1 (BioGRID) [PMID 35831314]; SOD1 (IntAct/BioGRID) [PMID 29128334]; SSRP1 (BioGRID) [PMID 26344197]; SUPT16H (BioGRID) [PMID 26344197]; TAF1 (BIND) [PMID 15899964]; TERF2IP (IntAct/BioGRID) [PMID 21044950]; TFAP4 (BioGRID) [PMID 19505873]; TOP1 (BioGRID) [PMID 35831314]; TRIM67 (BioGRID) [PMID 36215168]; UBXN1 (BioGRID) [PMID 22863883]; YWHAH (BioGRID) [PMID 22863883]; ZDHHC5 (IntAct) [PMID 31402609]; ZNF330 (BioGRID) [PMID 34079125]; ZNF521 (BioGRID) [PMID 32296183]; ZRANB1 (BioGRID) [PMID 35944360].